# STX8

Organism: Homo sapiens
Source: Harmonizome dataset Pathway Commons Protein-Protein Interactions
Set type: interacting protein
Association: protein-protein associations from low-throughput or high-throughput protein-protein interaction data
Measurement: association by data aggregation

syntaxin 8. The gene is a member of the syntaxin family. The encoded protein is involved in protein trafficking from early to late endosomes via vesicle fusion and exocytosis. A related pseudogene has been identified on chromosome 12. Alternative splicing results in multiple transcript variants. [provided by RefSeq, May 2010] (NCBI Entrez Gene Database, 9482)

Genes (85):
GBA1 DNAJC13 VAMP2 SLC35F6 HECTD3 CHMP5 TFRC NCSTN CHMP4B SCAMP5 ATP6V1A PKP4 BANF1 TGFBR1 ATP6V1B1 VAMP8 CALM1 RAB35 COPA PLBD1 RALB GGH STX7 CLN8 WDR91
MITD1 SERPINA3 TAF1 CD63 SNAP29 VTI1B ATP6V1H STX12 S100A11 CLINT1 STX1A UBC NAPA DNAJC5 VAMP4 GNB1 ATP6V1B2 ATP6V0A1 CTSD VPS11 CHMP3 TM9SF1 VAMP3 NSF LAMTOR1
TACSTD2 RRAS CHMP1A VAMP7 ATP6V1G1 TMOD3 FTH1 MYOF CREB3 MYO1B ATP6V1C1 SCFD1 IST1 STOM FLOT1 VPS18 ATP6V1D MYO1D CHMP2B TMEM192 STX6 LAMP2 ACVR1 SNAP23 CHMP1B
ATP6V1E1 CD9 ANKRD27 VTI1A STX4 RAB22A SCARB2 MYO3B NAPG LAMP1

Link: http://www.ncbi.nlm.nih.gov/gene/9482
